# Intellectual disability syndrome due to a DYRK1A point mutation ORPHA:464311

Organism: Homo sapiens
Source: Enrichr library Orphanet Augmented 2021
Set type: genes associated with a disease
Resource: http://www.orphadata.org/

Genes (101):
- BRWD1 (bromodomain and WD repeat domain containing 1)
- ZBTB37 (zinc finger and BTB domain containing 37)
- BRAF (B-Raf proto-oncogene, serine/threonine kinase)
- GPATCH2L (G-patch domain containing 2 like)
- ZZEF1 (zinc finger ZZ-type and EF-hand domain containing 1)
- ELF2 (E74 like ETS transcription factor 2)
- HELZ (helicase with zinc finger)
- PCM1 (pericentriolar material 1)
- USP34 (ubiquitin specific peptidase 34)
- SPG11 (SPG11 vesicle trafficking associated, spatacsin)
- RNF169 (ring finger protein 169)
- HIPK1 (homeodomain interacting protein kinase 1)
- HEATR5B (HEAT repeat containing 5B)
- SP3 (Sp3 transcription factor)
- PPM1A (protein phosphatase, Mg2+/Mn2+ dependent 1A)
- NIPBL (NIPBL cohesin loading factor)
- DMXL1 (Dmx like 1)
- PUM2 (pumilio RNA binding family member 2)
- ZNF264 (zinc finger protein 264)
- DYRK1A (dual specificity tyrosine phosphorylation regulated kinase 1A)
- TNRC6B (trinucleotide repeat containing adaptor 6B)
- ZNF236 (zinc finger protein 236)
- KANSL1L (KAT8 regulatory NSL complex subunit 1 like)
- FAM13B (family with sequence similarity 13 member B)
- PHC3 (polyhomeotic homolog 3)
- ZNF776 (zinc finger protein 776)
- ZNF407 (zinc finger protein 407)
- VPS13B (vacuolar protein sorting 13 homolog B)
- UBN2 (ubinuclein 2)
- ATXN7 (ataxin 7)
- MORC3 (MORC family CW-type zinc finger 3)
- TTBK2 (tau tubulin kinase 2)
- KANSL1 (KAT8 regulatory NSL complex subunit 1)
- DDX6 (DEAD-box helicase 6)
- VPS13D (vacuolar protein sorting 13 homolog D)
- USP25 (ubiquitin specific peptidase 25)
- ATG2B (autophagy related 2B)
- BRWD3 (bromodomain and WD repeat domain containing 3)
- PHF3 (PHD finger protein 3)
- SETD2 (SET domain containing 2, histone lysine methyltransferase)
- SCAF8 (SR-related CTD associated factor 8)
- WAC (WW domain containing adaptor with coiled-coil)
- XRN1 (5'-3' exoribonuclease 1)
- ASH1L (ASH1 like histone lysine methyltransferase)
- ARFGEF1 (ARF guanine nucleotide exchange factor 1)
- RBM33 (RNA binding motif protein 33)
- BIRC6 (baculoviral IAP repeat containing 6)
- NCOA2 (nuclear receptor coactivator 2)
- BOD1L1 (biorientation of chromosomes in cell division 1 like 1)
- RAPGEF2 (Rap guanine nucleotide exchange factor 2)
- YTHDC1 (YTH N6-methyladenosine RNA binding protein C1)
- CHD2 (chromodomain helicase DNA binding protein 2)
- RELCH (RAB11 binding and LisH domain, coiled-coil and HEAT repeat containing)
- ZNF292 (zinc finger protein 292)
- DDX17 (DEAD-box helicase 17)
- TASOR (transcription activation suppressor)
- PIKFYVE (phosphoinositide kinase, FYVE-type zinc finger containing)
- HERC1 (HECT and RLD domain containing E3 ubiquitin protein ligase family member 1)
- MYCBP2 (MYC binding protein 2)
- ZBTB44 (zinc finger and BTB domain containing 44)
- VCPIP1 (valosin containing protein interacting protein 1)
- NUFIP2 (nuclear FMR1 interacting protein 2)
- RICTOR (RPTOR independent companion of MTOR complex 2)
- BRD10 (bromodomain containing 10)
- ARIH1 (ariadne RBR E3 ubiquitin protein ligase 1)
- ATAD2B (ATPase family AAA domain containing 2B)
- BLTP1 (bridge-like lipid transfer protein family member 1)
- HAPSTR1 (HUWE1 associated protein modifying stress responses)
- SMG1 (SMG1 nonsense mediated mRNA decay associated PI3K related kinase)
- CEP192 (centrosomal protein 192)
- DICER1 (dicer 1, ribonuclease III)
- VPS13C (vacuolar protein sorting 13 homolog C)
- USP24 (ubiquitin specific peptidase 24)
- KMT2C (lysine methyltransferase 2C)
- SETX (senataxin)
- PCF11 (PCF11 cleavage and polyadenylation factor subunit)
- LCOR (ligand dependent nuclear receptor corepressor)
- EPC2 (enhancer of polycomb 2)
- EPC1 (enhancer of polycomb 1)
- TAF1 (TATA-box binding protein associated factor 1)
- INO80D (INO80 complex subunit D)
- CEP350 (centrosomal protein 350)
- TAOK1 (TAO kinase 1)
- MED13L (mediator complex subunit 13L)
- MED13 (mediator complex subunit 13)
- TRAPPC8 (trafficking protein particle complex subunit 8)
- NR2C2 (nuclear receptor subfamily 2 group C member 2)
- RC3H1 (ring finger and CCCH-type domains 1)
- SMCHD1 (structural maintenance of chromosomes flexible hinge domain containing 1)
- KAT6A (lysine acetyltransferase 6A)
- FRYL (FRY like transcription coactivator)
- WDR26 (WD repeat domain 26)
- UBR2 (ubiquitin protein ligase E3 component n-recognin 2)
- USF3 (upstream transcription factor family member 3)
- UBR5 (ubiquitin protein ligase E3 component n-recognin 5)
- HIPK3 (homeodomain interacting protein kinase 3)
- CDK13 (cyclin dependent kinase 13)
- ZMYM2 (zinc finger MYM-type containing 2)
- DOP1A (DOP1 leucine zipper like protein A)
- KIAA0232 (KIAA0232)
- SENP6 (SUMO specific peptidase 6)
